Organism: Homo sapiens
Source: Harmonizome dataset DISEASES Text-mining Gene-Disease Association Evidence Scores
Set type: disease
Association: gene-disease associations from automated text-mining of biomedical literature
Measurement: association by text-mining

Genes (8):
CDKN2B HMGA2 IL4 CD68 TP53 AFP KLK3 EGFR

Gene list: scrotum neoplasm
